mesenchymal cell differentiation involved in kidney development
Homo sapiens, miEAA, miRPathDB GO Biological process mature

microRNAs (1):
hsa-miR-29c-3p
